Organism: Homo sapiens
Source: miEAA, NPInter mature

microRNAs (3):
hsa-miR-1197, hsa-miR-296-3p, hsa-miR-425-5p

microRNA set: NONHSAG023101
